Gene list: HEC59
Species: Homo sapiens
Database: Harmonizome dataset CCLE Cell Line Gene Expression Profiles
Description: cell line derived from endometrium (Cancer Cell Line Encyclopedia)
Set type: cell line
Association: gene-cell line associations by differential expression of gene across cell lines
Measurement: gene expression by microarray

High expression (454):
GCNT4, SPAG8, UBE2D2, PPM1B, PRDM6, ZNRF2, SOFU1, SCIN, ENPP7, XYLB, DNM1P46, TTC23L, IQCF4P, LZTS1, ZNF180, LPAR3, PLEKHG4B, TAC4, PRB1, SCT, SLC25A29, PRMT9, PZP, SNORD8, GARIN4,
EPB41L4A, SLC12A3, NLRP8, HNRNPL, MKRN7P, NEURL1, HMGCR, CCL27, TEX35, DSPP, MORN3, CFAP43, RNF180, SEMG2, ARMC3, PATE1, TPPP2, OR5L2, ART1, ZNF253, MIER1, IL3, DYNLT2, USP1, GPR75,
HOXD1, HOXA10, LILRA4, NCOA2, TMEM252, KPNA2, C6orf118, CFAP126, LINC00314, TAF13, TRAV20, MAGI1-IT1, HSP90AA1, CPNE8, HOXD4, ZNF778, HAO2, CHCT1, ZAN, HEY2, PSAT1, CERT1, CAPZA2, LINC02907, PREX2,
HOXD3, PER3P1, GARIN5A, GUCA2B, ANKRD13C, HSPB9, CD2AP, CTH, ADGRL2, PHTF2, OTUD1, CEP44, PDHA2, LINC00410, SNX2, C14orf180, DEPDC1B, AKAP7, LINC00290, LOC100507419, PCDH11Y, PCDH11X, DCP2, CFAP53, ZNF680,
SDHAF3, LOC100288123, STRN3, ASRGL1, TM6SF2, RSPH4A, ID4, ZNF440, SLC25A47, ZNF850, ERBIN, BLOC1S2, BBOF1, LINC00540, SOX17, LOC100287576, FUT5, CALR3, TRBV24-1, ITM2B, MAMLD1, CLDN19, KRTAP10-11, GJD2, CAPS2,
LYVE1, FMR1, MCU, SMG7-AS1, LOC100130548, DKFZP586I1420, PDC, DHRS7C, RAB11FIP4, ELP1, CTTNBP2, KLHL10, CBY1, SRP9, CACNG7, TEKT1, FOXO1, FEM1C, CASTOR1, CCDC27, OR2L2, SFXN5, CCL8, ZNF682, ARMC2,
FOXJ1, SAFB2, TECTA, GLP1R, CEP78, NLRP2, ERBB4, CFAP100, GOLIM4, MSX2, MYORG, NXF5, C9orf50, CYP2C9, ANXA4, TSPEAR-AS2, GPATCH2, ZNF776, KCNA4, MECOM, TAS2R50, EFNA2, OR1C1, CAPS, USP47,
KIF11, TTTY5, CYLC1, GREP1, LOC100506236, PLG, OR1J2, MAP4K3, TRAV5, G6PC2, CLEC4GP1, IGSF11-AS1, TXNDC2, EMX2, STX18, ST7-AS2, MYADML2, FBXO40, SHANK1, CHERP, LINC02693, TCF24, GAB4, LOC221122, LHCGR,
DGCR2, MYH6, IGLON5, KLK2, FNDC7, FSCB, LGR4, IQUB, ZNF468, LOC100128554, ALDH18A1, MARCHF5, NRAP, SERPINA7, PPP1R3B, PPP2R1B, LRTM2, GOT1L1, GALNT9, FAM170A, LMO3, NUDT15, NUDT16, CFAP54, BAG4,
CFAP210, DRC1, LILRP2, CCDC6, DLX6, SALL1, PPIL6, EMX2OS, SCAF11, ALK, CFAP46, GASK1A, ERH, LCOR, IL17F, EFHC2, DYNLT3, OR52A1, AGPS, DNAJB7, LOC100507403, CCNE1, MASTL, ZNF518A, MEP1B,
CEACAM19, HNRNPK, DDX3X, ARL6IP1, OR2K2, SLC8A1, KLK13, LOC100506289, MOGAT1, NXF1, ZDHHC19, FBXO8, BMP6, LOC100130452, KRT12, SPATA32, ERI1, GALR1, RAB12, CCDC38, GIPC3, PWRN1, C12orf75, POM121L9P, MED29,
DNAI7, LOC100133461, MADCAM1, LOC100129098, PRDM9, CFAP45, ITIH5, PLEKHA7, HMGB1, CRYBB2, ZBTB10, FAM215A, SGK2, AIRIM, HAGLR, JMY, GPR37L1, ZNF880, ZNF43, LOC401324, LAMB4, WWTR1-AS1, CCL13, ADAM3A, KLK3,
NCK2, ACP4, API5, IER5L, SMC4, ECHDC3, CYP4F8, HOXD9, SPATA31E1, AQP2, NPHP3, POLR1A, SRY, LOC100507630, PPP1CB, SPACA1, MSH4, LOC100128176, PTPN13, MRGPRX2, ZNF100, STIL, RRP9, IL21, CARMIL3,
RAB36, TMEM239, KITLG, FATE1, M1AP, DNAI1, KSR1, CIMAP3, HOXB6, USP33, UNC119B, DNAH7, IFNE, IDE, MAS1L, REM1, DENND5B, LALBA, PCSK5, PRPF39, CYP46A1, RABL3, HHIPL2, DLX5, DECR1,
SPEF1, PACSIN1, GNAI1, IMPA2, WFDC10A, GPC4, PDE6C, TRIML1, RBKS, ZNF320, ZNF765, ZNF649, ZNF140, PRB4, LOC253573, APRG1, CYS1, NEK11, NEUROG2, ARID5B, DNMT3L, NOL9, THRB, GHRL, C16orf82,
MYH1, ANKS1A, EFCAB6, BTBD2, ZNF542P, BASP1-AS1, CPM, MRPL19, FGFR2, PLEKHG1, SLF2, NCALD, RFX4, DPPA2, EGR4, AVPR2, TSHZ1, LYRM9, ZWINT, TRAV36DV7, ANKRD13C-DT, ODAD1, BPIFA2, TBC1D21, KCNK13,
PRLR, RIC8B, TEX12, RNF168, TPK1, B4GALNT4, VWA3A, ACKR5, ALKAL2, FAM238C, FCN2, ZNF501, SPRR2G, NLRP14, ID2, UCN3, MATN1, SMCO1, CLEC10A, C11orf16, B3GAT1-DT, KCNJ13, RPGR, LOC100507384, ATP1B1,
ZIC2, SGPP1, PTPN5, LOC100506406, TRIM2, CTNNB1, LOC100652824, SLC16A11, PRR32, RBM3, ICE1, SENP6, CACNG8, SNX24, DNAI4, ISCA1, TOGARAM2, OR4D1, SEC14L3, GRIK4, LMOD2, HOXA6, C1QA, SOX13, MOCS2,
BRD7P3, SEMA3G, ZNF91, CARMIL1

Low expression (359):
ARV1 SKIC3 LOC100630918 ETV2 PPOX SPATS2 CNPY3 B3GNT6 SNX16 HSPA6 SERTAD2 SMIM26 HAUS4 PLP2 MCF2L2 MFSD11 TRAV22 HIVEP1 DNMT3A AK3 SCAND1 SPATA22 VPS16 IFI27L2 USP32
RMDN3 H2BC9 MAFG RNPC3 CRADD SMAP1 LINC00460 ECRG4 RTEL1 KTI12 FMOD UBOX5 AP5S1 SLC12A6 ASXL1 CIMAP1B ZSCAN10 FLJ38717 CALM1 AFG1L TGFBRAP1 HIC1 LMAN1 OXLD1 BEND7
SLC38A7 HMBOX1 BLOC1S4 ZNF70 WASHC3 NSUN6 ZFP36 NR1H2 FANCF GPR135 LCMT1 ANKIB1 ZKSCAN3 ARRDC1-AS1 EOLA2 NFKBIL1 PIK3CA NT5C DENND4A OR5E1P FASTKD2 TRMT1L HTRA2 IRAK1 KLHL20
PIGT NRBP1 SLC35H1 OPN3 ATP6V1F PBX3 LOC100505710 SCFD2 TNFRSF17 PIGU SLC49A3 JTB EXTL2 ARHGEF2 LHB ARMCX5 SLC23A2 SPOP HSPA1B MADD NSFL1C CEP164 MICOS13 RBCK1 PRSS3P2
GNAT1 MSRA DUOXA2 SRGAP2 NELFE RAB3A NCOA1 PSTK RAB3GAP2 EFL1 PIH1D1 OR11A1 FAM193A SCAPER RALGAPB ITPA SPRYD4 FBXL17 TTC9C EML3 SNRNP35 RNF24 EHBP1 CLDN15 LOC643072
TMEM33 GLB1L FLJ20712 UFSP1 GGTLC1 PRR35 HHAT C11orf68 CD1A TRIB3 TEP1 RHBDD1 ARFRP1 TAFAZZIN RPAP1 RPE65 LOC401068 IDH3B CUTA SLC22A23 COX14 PDZRN4 ENO3 PURA SKIC2
ZNF609 PGAP1 NDE1 ST7-OT4 TIPARP MUC3A IGBP1 TYSND1 STPG3 SERPINH1 RAD50 TXNDC9 KIRREL3-AS3 CIAO2B PCED1A DDX27 PHF21A TNFRSF4 SMUG1 SNX1 RABGGTA SRPK3 UFSP2 FKBP8 MGME1
POGLUT1 MEGF10 UVSSA DCUN1D3 DHRS7 STIM2 CSTF2T TMEM59 TMEM151A MLX CRYGB CSF1R MTTP STRIP2 CA11 PLEKHF2 HCRT TNFSF4 GKAP1 RAB29 FHL3 NFKBID AIP MAGEB18 LRRC41
ZCCHC3 JADE2 SETD7 WDSUB1 TBC1D4 C10orf88 NTAN1 ZKSCAN4 GPR162 FKSG29 GPR155 LIPJ STX4 NAIF1 SUPT3H SPEN-AS1 GNPDA2 CAMTA2 SHLD1 TRAF6 GRIPAP1 FOXO4 B2M CISD2 NEBL
RXRB TBC1D25 E2F4 PMS1 ATXN2L ULK3 NME4 TMEM129 SOX5 DUSP22 PCDHB18P SBF1 CCDC85B TRAPPC5 CLN3 SMYD2 DMAC1 MBD6 PCSK4 CDX2 MOGS C1orf220 BABAM1 SLC7A6 TMX4
IL34 ATP1B2 IGLV5-45 CFAP418 KCNH2 PPP1R35 LOC143188 MRPL34 PF4V1 NTHL1 SQOR CHD2 RYR3 LYST H4C5 CACNB2 TESK1 AVEN PSMB10 DUSP19 IFNW1 BTF3P11 KCND2 NAB1 PDP2
VPS33B ERICH6 RPL4 FOXO3 NEDD4 NSUN3 DEFB124 TSLIG2 TBC1D14 DNAJB14 PTPRR FAS-AS1 MRPL46 TBX6 CEACAM8 TMEM65 DIPK1A ATG16L2 RNF111 PDE7B CSNK2A1 PTPRA NDUFAF5 RASAL3 FAM219B
H1-10 PRR14 SLC7A3 LRRC75A ZFC3H1 GLIPR1L1 AAMDC PIGM CEP250 CDS2 CELA1 NANS VPS28 STK39 MCEE FKBP11 FLOT1 PLK5 TBX18 ZXDA SEPTIN1 MCTS1 FBXL15 CDON SLC39A2
POLR2J CLDND1 EDEM3 EIF6 DPAGT1 PRRT2 ANKRD18A TMUB1 ATXN7L3 SHARPIN PTGIR PTH ADD1 C9orf43 CATSPERE POU2AF3 CRTC2 TEAD3 PHF2 HIGD1B POLR1H LTBP3 LRCH4 ASB7 PHLPP1
ACOT8 PDE4A GADD45G UBXN6 DMAP1 MED25 LOC100505718 DPP8 ZNF560
